# antigen processing and presentation of peptide antigen via MHC class II

Organism: Rattus norvegicus
Source: Gene Ontology annotations
Aspect: biological process
Evidence codes: IEA electronic annotation; ISO sequence orthology

The process in which an antigen-presenting cell expresses a peptide antigen on its cell surface in association with an MHC class II protein complex. The peptide antigen is typically, but not always, processed from a whole protein.

Genes annotated directly (3):
- Ap3b1 (adaptor related protein complex 3 subunit beta 1): involved in, ISO
- Marchf1 (membrane associated ring-CH-type finger 1): involved in, IEA; ISO
- Marchf8 (membrane associated ring-CH-type finger 8): involved in, IEA; ISO

Further genes annotated to more specific terms (20):
- B2m (beta-2 microglobulin)
- Cd74 (CD74 molecule)
- Ctse (cathepsin E)
- Ctss (cathepsin S)
- Fcer1g (Fc epsilon receptor Ig)
- Fcgr2b (Fc gamma receptor 2B)
- Ifi30 (IFI30, lysosomal thiol reductase)
- Lgmn (legumain)
- Pikfyve (phosphoinositide kinase, FYVE-type zinc finger containing)
- RT1-B (RT1 class II, locus B)
- RT1-Ba (RT1 class II, locus Ba)
- RT1-Bb (RT1 class II, locus Bb)
- RT1-Da (RT1 class II, locus Da)
- RT1-Db1 (RT1 class II, locus Db1)
- RT1-DMa (RT1 class II, locus DMa)
- RT1-DMb (RT1 class II, locus DMb)
- RT1-DOa (RT1 class II, locus DOa)
- RT1-Ha (RT1 class II, locus Ha)
- Traf6 (TNF receptor associated factor 6)
- Unc93b1 (unc-93B1 regulator of TLR signaling)

Identifier: GO:0002495
Synonyms: peptide antigen processing and presentation via MHC class II
Parent terms: is a antigen processing and presentation of peptide or polysaccharide antigen via MHC class II; is a antigen processing and presentation of peptide antigen
Child terms with annotated genes: antigen processing and presentation of endogenous peptide antigen via MHC class II (2); peptide antigen assembly with MHC class II protein complex (9); antigen processing and presentation of exogenous peptide antigen via MHC class II (20)
